retinitis pigmentosa 44
Rattus norvegicus, Rat Genome Database disease ontology annotations

A retinitis pigmentosa that has material basis in mutation in the RGR gene on chromosome 10q23.

Identifier: DOID:0110394
Synonyms: RP44
Parent terms: is a retinitis pigmentosa
Evidence codes: ISO sequence orthology

Genes annotated directly (1):
- Rgr (retinal G protein coupled receptor): ISO from OMIM; ISO from ClinVar PMID:10581022
